Set: CAL851
Species: Homo sapiens
Database: Harmonizome dataset CCLE Cell Line Gene Expression Profiles
Description: disease: adenocarcinoma, breast (Cell Line Ontology, CLO_0002190)
Set type: cell line
Association: gene-cell line associations by differential expression of gene across cell lines
Measurement: gene expression by microarray

High expression (254):
PIP4P1 ADRA2B TRAV40 SOX15 SCGB3A2 SLC1A6 RARRES1 TMEM95 GABRP EPPIN ERP27 CASP14 TULP1 GDE1 P2RX4 PARP2 ADAM15 NCCRP1 ARL14 HTR6 TRIM17 PLCXD3 KLHL34 KRT86 KLHDC7B
MAL FRMD8P1 INHA FLJ32955 SLC35A2 ADAM5 TNNC2 PXDNL LINC00474 CALML5 SLC28A1 TTC41P NOX5 TNK1 LOC100652824 LPIN3 KRT72 TRAJ28 PRRG2 CLTA IQCF5 LYPD5 SRD5A2 SPATA8 TP53TG5
METTL17 OR8B8 TRAPPC1 TLR1 NPB GPRIN2 PAPPA PLEKHN1 SYTL4 CDKN2B ECE1 ACADVL APEX1 PDE1B IFNA6 PNLIPRP1 WFDC2 C11orf40 OR1D2 MUC6 LINC00028 CCN5 KCNQ4 PSORS1C2 MGP
CAPN14 INPP5K AKR1B1 SPESP1 CHMP2B IL17C ARL10 ADAM6 CDA WFDC13 ZNF114 NSFL1C FAM174B CYB5R2 TMEM41A CPZ TRAV6 PITPNM3 MYF5 PLIN4 FYB1 TBX6 HMGA1 CLDN6 SMPDL3B
FOXI1 MNMIP1 CHRNB1 TRIM78P MELTF CWH43 SLC39A2 DNAJB8-AS1 HAS1 CXCL11 FNDC4 GCG LOC400620 OLFM4 P2RY6 RHCG PRCD CELA2B C1QTNF1 TTC5 TIMP4 OSBP2 C1orf159 CD177 LOC151484
TYMP KCNIP3 CTSV YWHAE SLC39A7 LMF2 SEPTIN12 TNFRSF21 TVP23C WNT8B LLGL1 C5orf46 PNP LOC375196 FXYD5 MEA1 GJA4 ERMP1 LOC100505835 RAB3IL1 GML CNIH4 CREB3 SLC28A3 CWC15
MTMR2 SIGLEC9 PLP2 LEMD2 A2ML1 HIP1R FURIN SLC5A6 LOC100506319 FPR1 CD274 ASPG KRT82 SULT2B1 PXMP4 BHLHE41 UBE2DNL MAJIN PERM1 DLL4 RASGRF1 HYAL4 ROBO4 TRIM48 JOSD2
PLOD1 PPP1R11 GLB1L CTRC STAT3 GNE CYP2A13 CALB2 PDX1 SLC39A1 MFSD1 CAPS ARHGAP27P1 LCN1 RNF167 EBP UPK2 FKBP6 AHI1 GDF3 NECAB1 CENPW TARS1 GARIN3 ZDHHC12
JHY KIF1C MDFI SAMD10 LOC285768 WFDC3 DNASE2 PINK1 LYPD3 SIRPG ADGRF4 GTF3C5 SPATA16 EPN1 KMO RAB5C KRT9 HOXC12 SLC37A2 GABARAPL3 GOLT1B PSPC1 PROM2 BPIFB6 MYD88
PCDH15 CLDN7 TSGA10IP HOXB1 ESX1 MOS ABCC13 KRT81 OVOL2 GRIN2D NPY4R PI16 BPIFB4 KLK5 LOC146513 SIRPB1 DMRTA1 SSPN CLEC4GP1 DMBT1 CFAP73 ABO TPSD1 SIRT2 LOC200772
CTSZ NLGN3 OPN3 CFAP47

Low expression (343):
ZXDC, PHF21A, BCOR, PDCD7, REV1, GABPB1-IT1, RIC3, TRMT44, TCEAL2, ZNF691, GATB, REG1A, ZNF764, ANKRD34C, DMRT2, SLC30A3, SCUBE2, MAP3K19, TRAPPC11, FRY-AS1, CCDC174, PHF20, TRIM52, LOC100505635, HMX2,
KLHL12, NWD2, MARF1, CES5A, ZNF500, CATSPERD, PPM1B, CNGA3, CDK13, HERC2, CCNT2, WDR41, FBXW7, ACADSB, ZNF142, ZBTB8B, GTF2E1, HDIP1, PAQR6, C12orf76, RBAK, GFRA3, CYP2C19, MCPH1, FEM1A,
STX16, IFT38, PCNX1, TNFSF4, LOC100507599, DNAH8, ANGEL2, RBBP5, SEC14L5, AMMECR1L, PIPOX, HPS4, PSMA3-AS1, SLC34A1, PPID, OR2M4, PAN2, LRRTM4, RAD52, PREPL, ARGLU1-DT, LRRC58, KANSL2, MSANTD2, TMA16,
ZNF490, DNAJC13, ZBTB25, RAB11FIP2, LRRC14, ATP5F1B, FAM216B, MDM4, CELF1, CBR4, DLEU2, NEK1, DTD2, LOC100505716, KLHL4, WFDC6, GHRH, DHX35, ZNF627, RBM6, KRTAP4-3, ZNF619, TREH, SUGP2, RESF1,
NAA30, PDE1A, NAF1, LOC100289098, XPC, POLR2A, ZNF491, AIRIM, MTX2, LOC442028, GABRB2, RPRD1B, ABCC4, GTPBP3, NEXN-AS1, USP19, LOC100287015, SMARCD1, DIS3L2, LOC155060, SLC25A2, RALGAPB, ZNF263, PIKFYVE, DACT1,
NAV2-AS4, DIS3L, HOXD1, UGT2A3, ADAT2, TTPA, GABBR1, UBR1, SRPK2, UNC5A, GHRHR, CHD9, POLR3A, YLPM1, UQCC1, SP8, IGIP, LOC100506530, EPC2, CABP7, HTN1, RTL3, ZNF564, MTMR9, INTS5,
CSTF1, TNRC6A, LOC100129617, WNK1, UBA5, BTRC, TMEM192, CLTC-IT1, ZNF746, CNR1, MTMR10, KCNMB2, CSNK1G1, RAPGEF2, DCAF8, FAM220A, SNX4, ZNF740, CFAP92, MUM1, LOC100505978, GALNT16, DACH2, PTAR1, AQR,
OXNAD1, COL28A1, BDP1, PCMTD2, DACT2, SLC9A5, TMCO2, ING5, TRIM65, PPHLN1, LOC100130219, C9orf57, PGLYRP2, NCAM2, ELMOD1, DNAJC17, SMG1, ZCCHC18, THUMPD1, USH2A, ZBTB11, ADO, COX18, CASP3, LONP2,
MAML1, CEP44, DCDC1, CYCS, ISY1, NEMF, PI15, STMN4, CBX3P2, ADRA2A, ZNF101, EOMES, SLITRK3, PARP11, LOC100506476, TSPYL6, STK36, NCOA6, KLHL20, QTRT2, DTWD2, SHPRH, TIGD1, KCNE4, C1orf220,
TSHZ1, FOXN3, C11orf87, REG4, OSBPL11, ZNF709, SETD2, KIF5C, LILRA1, ZNF34, AAR2, VIPAS39, VASH1, LOC100506827, EIF4ENIF1, FRA10AC1, ATXN7, PCDHA6, RSPO2, LOC253044, TXLNB, ATM, FTO, SCAF8, KAT6A,
ARFIP1, DRICH1, KLRC3, NUCLEOLIN, KBTBD6, CRYM, ZNF236, CIRSR, ZNF280C, CNTN5, ACSBG2, TSC22D1-AS1, HTRA4, RPL3, CRIPAK, NBR2, CTBP1-DT, DGLUCY, RBM5, ADA2, ZYG11B, TECPR2, GABRR3, ADNP2, POLR1B,
INTS2, ZNF250, PURA, TRAV5, KLRF1, HECTD4, INVS, KCNJ2, SLC25A6, LOC100286925, PCED1A, RNF41, SNHG11, BLOC1S4, KIF15, MSI1, GCSAML, PWWP2A, TTLL11, MRPL30, MAST3, LEO1, FKBP11, MTERF4, CLASP1,
NMUR1, ASPN, VPS36, STRN3, SNN, RNF216, KMT2C, RAB3GAP2, HIBCH, SACS-AS1, PMCH, DCTN4, FNBP4, TSHR, RBM39, JPH3, CRHBP, LOC286177, MORC2, TUBB1, LOC100506469, TRMT13, CDADC1, MMP3, RNF111,
RCBTB1, ZNF12, CYP20A1, USP42, ZNF584, ZNF689, DELE1, FAM193A, PLRG1, AOC2, DCAF5, PNLIPRP2, AKAP14, CHL1, SEC24B-AS1, UFSP1, ASPHD2, ZBED1
